Ankle weakness
Homo sapiens, DisGeNET, all sources

UMLS: C2228039
Class: Finding

Score 0.1 to 0.3 (16):
CHRNA1, CHRNB1, CHRND, CHRNE, COL13A1, LRP4, MUSK, RAPSN, SCN4A, TTN, MATR3, LDB3, BSCL2, AK9, DOK7, AGRN
